MFRP (Homo sapiens): relations recorded in curated interaction databases

MFRP interacts with C1QTNF5 (IntAct) [PMID 17122143, 24531000]; CCT4 (HPRD) [PMID 12944416].